Gene set: Abnormal Hematopoietic Stem Cell Morphology MP:0004808
Species: Mus musculus
Database: Enrichr library MGI Mammalian Phenotype Level 4 2024
Set type: genes associated with a phenotype
Resource: http://www.informatics.jax.org/

Genes (28):
- Sh2b3 (SH2B adaptor protein 3)
- Foxo3 (forkhead box O3)
- Kdm5a (lysine demethylase 5A)
- Scmh1 (Scm polycomb group homolog 1)
- Csf1 (colony stimulating factor 1 (macrophage))
- Tcf3 (transcription factor 3)
- Rad50 (RAD50 double strand break repair protein)
- Jam2 (junction adhesion molecule 2)
- Ctc1 (CTS telomere maintenance complex component 1)
- Cxcl12 (C-X-C motif chemokine ligand 12)
- Kmt2e (lysine (K)-specific methyltransferase 2E)
- Mecom (MDS1 and EVI1 complex locus)
- Ncor2 (nuclear receptor co-repressor 2)
- Kat6a (K(lysine) acetyltransferase 6A)
- Tcea1 (transcription elongation factor A (SII) 1)
- Mmp9 (matrix metallopeptidase 9)
- Phc1 (polyhomeotic 1)
- Ms4a7 (membrane-spanning 4-domains, subfamily A, member 7)
- Ifng (interferon gamma)
- Myb (Myb proto-oncogene, transcription factor)
- Arid3a (AT-rich interaction domain 3A)
- Kmt2a (lysine (K)-specific methyltransferase 2A)
- Egr1 (early growth response 1)
- Elf4 (E74 like ETS transcription factor 4)
- Arhgap1 (Rho GTPase activating protein 1)
- Adar (adenosine deaminase, RNA-specific)
- Bloc1s2 (biogenesis of lysosomal organelles complex-1, subunit 2)
- Atr (ataxia telangiectasia and Rad3 related)
